Organism: Homo sapiens
Source: Harmonizome dataset PFOCR Pathway Figure Associations 2024
Set type: pathway
Association: protein-pathway associations extracted from figures in published literature
Measurement: association by literature curation

Genes (8):
RAC1, ITK, DOCK2, PLCG1, APC, VAV1, ZAP70, LCK

Gene list: PMC2678244__F1
Abl Tyrosine Kinases in T-cell signaling (Pathway Figure Optical Character Recognition, )
Study: PMC2678244
Link: https://pfocr.wikipathways.org/figures/PMC2678244__F1.html
